CRX (Homo sapiens): relations recorded in MSigDB transcription factor motif sets

CRX controls expression of ABCC6; ABI3BP; ABLIM1; ACAA2; ACADVL; ACKR3; ADAMTSL1; ADGRL2; AGA; AJUBA; AKAP2; AKIRIN2; AMER1; AMHR2; AMMECR1; ANGPTL2; ANXA11; ARHGAP35; ASCL4; ATP1B3; ATP6V0A4; ATRNL1; B3GALT5-AS1; BCL11A; BDKRB1.
CRX controls expression of BHLHE22; BMI1; BNC2; BTG4; BTRC; C10orf71; C12orf50; C5; C6orf62; CACNA2D4; CAMK2A; CARTPT; CASK; CDK2AP2; CDKN2C; CFB; CHD2; CHORDC1; CKMT1A; CKMT1B; CLASP1; CLDN2; CLMP; CLUH; CNOT4.
CRX controls expression of CNTLN; CPEB4; CREB5; CRYGS; CTBP2; CYP2F1; CYRIB; CYTH2; DALRD3; DAP; DCTN1; DEF6; DIP2B; DLC1; DLG4; DMD; DMPK; DMRT2; DNAI4; DPYD; DSG4; E2F3; ECHDC2; EFHB; EFS.
CRX controls expression of EGFL6; EGFLAM; ENTPD1; ERBB4; ERG; ESM1; ESRRG; ETS2; ETV5; EYA4; FGF14; FGF7; FIBCD1; FLNC; FLRT1; FNDC9; FOXA1; FOXB1; FOXG1; FRMPD2; FZD4; GAP43; GDF7; GJD2; GLRA1.
CRX controls expression of GNB3; GPBP1; GPR21; GPX1; GRID2; GRIN2B; GSTCD; GUCY2D; GUCY2F; H1-2; H4C3; HMGN2; HNF1A; HOATZ; HOXA3; HOXB3; HOXC4; HOXC5; HOXC6; HOXD10; HR; HRK; ID2; IGSF3; IRX5.
CRX controls expression of JARID2; JMJD1C; KCNA1; KCNH2; KCNIP2; KHSRP; KRT2; KRT24; KRT3; KRT4; KRTAP13-3; KTN1; LDB2; LEMD1; LIFR; LIN28A; LINC01565; LLGL2; LMO3; LRIT1; LRRTM4; LTBP1; LYPD2; MAB21L1; MAML3.
CRX controls expression of MBD6; MCTP2; MDGA1; MED13; MEIS1; MEOX2; MEPCE; MERTK; MIER1; MIP; MN1; MOAP1; MOCOS; MSH5; MSX2; MTCL2; MTMR10; MYO3B; NAA60; NCOA2; NEO1; NFIX; NIPBL; NKX6-1; NLGN1.
CRX controls expression of NOL4L; NOS1; NOTCH2; NOTCH2NLA; NR1H4; NR2E1; NR2F1; NR6A1; NRXN3; OTOP3; PABIR1; PALM2; PAX6; PAX7; PCDHGC3; PCSK1; PDE4D; PGF; PITX1; PITX2; PNPLA3; POLD4; POLR2A; POU6F2; PPM1N.
CRX controls expression of PRDM13; PRKAG1; PROK2; PRRX1; PTMS; PURA; RAB33A; RALGPS2; RAX; RBM39; RIMS1; ROBO3; RORA; RPA3; RPS6KA3; RTN2; RUNX3; SAMD11; SARNP; SATB1; SATB2; SIX3; SLC12A5; SLC13A4; SLC1A7.
CRX controls expression of SLC5A2; SLC6A20; SLC6A5; SLITRK1; SOAT2; SOX15; SPTSSB; SRPK2; SSBP2; SST; STAT5B; SYNE1; TCF7; TCF7L2; TEX2; TIGD2; TKT; TLE4; TLX3; TMEM126B; TMEM35A; TMUB2; TNFSF4; TNNT1; TRIML1.
CRX controls expression of TRIP10; TRMT10A; TSC22D1; TULP1; TYRP1; UBAP2L; UBXN10; UPRT; USP34; VASP; VXN; WNT3A; WNT6; ZBTB18; ZBTB20; ZBTB4; ZFP36L2; ZNF281; ZNF384; ZNF385A; ZPBP2.
CRX has its expression controlled by ATF3; HOXA9; MEIS1; MSX1; NF1; PITX2.